Phenotype: Abnormal nasopharynx morphology
Species: Homo sapiens
Database: Human Phenotype Ontology gene annotations
Description: A structural anomaly of the nasopharynx.
Identifier: HP:0001739
Synonyms: Abnormality of the nasopharynx
Parent terms: is a Abnormality of the nose; is a Abnormal pharynx morphology
Child terms with annotated genes: Recurrent upper respiratory tract infections (193); Neoplasia of the nasopharynx (5); Abnormal nasopharyngeal adenoid morphology (8)

Genes with this phenotype in their diseases (6):
- GJA1 (gap junction protein alpha 1): craniometaphyseal dysplasia, autosomal recessive (OMIM:218400)
- MID1 (midline 1): X-linked Opitz G/BBB syndrome (OMIM:300000)
- SALL4 (spalt like transcription factor 4): Duane-radial ray syndrome (OMIM:607323)
- SETBP1 (SET binding protein 1): Schinzel-Giedion midface retraction syndrome (OMIM:269150)
- SHH (sonic hedgehog signaling molecule): solitary median maxillary central incisor syndrome (OMIM:147250, 1/14)
- TP63 (tumor protein p63): ectrodactyly, ectodermal dysplasia, and cleft lip-palate syndrome 3 (OMIM:604292)

Further genes annotated to more specific terms (203):
ARSB, TNFRSF13B, STAT3, PDE11A, SCNN1A, ALMS1, STK36, JAK3, DCLRE1C, ITPR3, SGSH, MDFIC, ADAMTSL2, SPAG1, NME5, CD19, DNAJB13, G6PC3, IKBKG, DRC2, TNFRSF1A, SMARCB1, CD4, ODAD1, LEP,
LEPR, WAS, SOX4, MAU2, MDM4, IL21R, IL17RA, PRKAR1A, RAC2, ODAD2, SMARCC2, RSPH1, PSMB8, BTK, COPZ1, TMCO1, IKBKB, TRAF3, CFI, PTCRA, STAT1, TNFRSF13C, SMARCE1, MST1R, SEC61A1,
EP300, GAS2L2, DYM, SH3KBP1, LCK, ARID1A, MAGT1, TBC1D24, IGHG2, USB1, CR2, SMARCA4, DNAAF1, RELB, LTBP3, PRPS1, TOP2B, PTPN22, SPI1, IL6ST, ARID1B, RAG2, LRBA, USP9X, CREBBP,
DNAAF2, IVNS1ABP, IL6R, NFKBIA, DNAH5, CARMIL2, SOX9, POLD3, RNF168, ARID2, UNC119, MED16, RSPRY1, NAGLU, SH2D1A, POLD1, BRWD1, GLI3, STK4, CXCR4, CFAP298, FOXN1, P4HA2, CIITA, OFD1,
MGAT2, GUSB, IL7R, ZAP70, HCK, STK11, PIK3R1, FOXP1, BLM, UQCRH, KRT5, MGP, HYOU1, GNPTAB, NFKB1, SLC29A3, SMARCD1, RAG1, RBMX, IL27RA, AICDA, SLC4A10, NME8, CORO1A, SOX11,
FLT3LG, ZBTB24, DPF2, MCIDAS, SPINK5, RFXANK, POLE, ASAH1, FCGR3A, STXBP2, NEK10, ADA2, PHIP, STX3, IGKC, DNAAF6, IKZF2, PRKCD, MYSM1, NCF4, COG4, DNAAF11, ICOS, PLVAP, DNAI2,
MBTPS2, TBK1, DNAAF5, SASH3, ZBTB7A, ARHGEF1, SLC37A4, ICOSLG, TP53, COL5A2, IGHM, FBN1, CFAP74, ADNP, HPS6, ACBD6, HLA-B, DNAAF4, PLG, PNP, HYDIN, TBX1, NFKB2, XIAP, DOCK8,
ZNF341, SCNN1B, HLA-DRB1, IRF2BP2, SCNN1G, RNH1, ZMYND10, GALNS, UNG, HGSNAT, IFIH1, CTLA4, KATNIP, TNFRSF9, RSPH4A, RAI1, FOXJ1, GLB1, IRF4, COL5A1, KDM5C, ALG12, ADA, ACP5, FLNA,
GNS, NFIX, PIK3CD
